Set: beta4
Species: Homo sapiens
Database: Harmonizome dataset GeneRIF Biological Term Annotations
Set type: biological term
Association: gene-biological term associations from literature-supported statements describing functions of genes
Measurement: association by literature curation

Genes (67):
STAB2, KCNMB4, FASLG, NOTCH1, TMSB15A, SPARC, SNAI2, ITGB1, CHRNA3, GSK3A, EZR, AKT1, ZEB1, CLCA2, S1PR2, PLEC, FLT1, ITGB4, CD151, LAMC2, CHRNA5, SCN4B, HGF, CHRNB4, NEUROD1,
PDGFRB, PTPN11, FGA, CSNK2A1, ITGA6, TKT, CHRNA4, MCAM, PLCB4, CTNNB1, LAMB3, TP53, NOTCH4, ANXA7, PLCB1, TMSB4X, ITGA1, MMP9, ITGA3, VEGFA, LAMA3, ITGAV, MIR221, RAC1, BIRC5,
HIPK2, CAV1, HIF1A, S1PR3, KCNMB1, MIR222, ILK, ZYX, CYB5B, PTHLH, KCNMA1, MYC, HRAS, CNP, FAS, SDC1, ERBB3
